Organism: Mus musculus
Source: Gene Ontology annotations
Aspect: molecular function
Evidence codes: IEA electronic annotation; ISO sequence orthology; ISS sequence or structural similarity

Genes annotated directly (2):
- Naa10 (N(alpha)-acetyltransferase 10, NatA catalytic subunit): enables, ISS; IEA; ISO
- Naa11 (N(alpha)-acetyltransferase 11, NatA catalytic subunit): enables, IEA

GO term: protein-N-terminal-alanine acetyltransferase activity
Catalysis of the reaction: acetyl-CoA + N-terminal L-alanyl-[protein] = CoA + H+ + N-terminal N(alpha)-acetyl-L-alanyl-[protein].
Identifier: GO:0008999
Synonyms: peptide-alanine-alpha-N-acetyltransferase activity
Parent terms: is a protein-N-terminal amino-acid acetyltransferase activity
